Organism: Rattus norvegicus
Source: miEAA, GO Annotations indirect mature

microRNAs (1):
- rno-miR-133a-5p

microRNA set: epithelial cell-cell adhesion (GO:0090136)
